Transcription factor: ZIC2 (Zic family zinc finger 2)
Species: Homo sapiens
Database: ChEA3 tissue library, hematopoietic
Content: genes co-expressed with the factor in samples of this tissue

Co-expressed genes (300):
BARX1, DLX5, SP9, LGR4, ONECUT2, HOXA13, UQCRFS1P2, ASS1, EEF1A1P5, HMX3, KCNQ3, CTD-3074O7.7, HMX2, PPP1R27, FIBCD1, RET, DLX1, ANXA4, KRT16P3, NTS, HS6ST2, KRT16P1, MYL7, TFAP2A, FLRT1,
KRT16P2, RCOR2, PSAT1, ATP12A, CER1, GRP, PRELID2P1, NKX1-2, OR5H5P, RP11-350O14.18, IRS4, OR7E101P, ARHGAP40, UBE2SP1, OR1F1, EPB41L3, NTSR1, KIRREL2, CHST4, WNT6, DIO3, SALL1, ZIC3, DUSP5P1, CAMSAP3,
SOX17, SDC2, ISM1, LEFTY1, NEUROG3, SPRY4, WBP1LP2, SLCO2A1, EVX1, VARS1, TSKS, SCD, PDLIM1, RP11-201K10.3, GSC, CLDN6, SP5, BAMBI, GAL, EEF2, AHRR, KRT8, JPH2, FTH1P2, NLGN4X,
RP11-805F19.4, SP6, MAGEB17, AFDN, PLPPR3, GLO1, NKX2-2, RHOBTB3, CRIPTO, PITX2, EPOP, GATA6, TBXT, RPRM, GJA3, XPOT, MRPL50P2, GJA1, LIN28A, HCN2, NES, SFRP2, RP11-108F13.2, LHX1, WNT7B,
PODXL, MATN3, PABPC1, FTH1P15, APOC2, TUBB2B, KRT18, NKD2, LEFTY2, ALDH1L2, FBN2, COL26A1, TEAD2, HMGA1P1, TMEM54, LIN28B, FSCN1, CALCR, ASPNAT, SHMT2, RP11-506K19.1, TP73, DLX4, IGF2BP1, APLNR,
TENM3, TOMM20, RNASEH1P1, PEG10, AC234582.2, LPCAT1, NOTUM, PACSIN3, PRTG, RP11-641D5.1, E2F6P1, FOXA1, RPS2, GPRC5B, GRIN2D, HAND1, OPLAH, RP11-359E7.3, FLNC, SHISA6, DDIT4, CYP4F34P, BMP4, LONP1, PRDM13,
AP1S1, ART5, PTPRN2, COL11A1, UBL4B, WNT10B, IRX3, NUAK1, CNTNAP2, SATB2, EPPIN-WFDC6, ADGRL2, HMGA1, RPL13AP5, SHISA3, REEP6, BMP2, KB-1269D1.8, SLC7A8, RPP25, PRSS35, IPO7, ARHGEF16, NDFIP2, XAGE1B,
CH507-9B2.4, BMI1, AARS1, RPL41P2, CBX8, BOP1, GRID2, RPL4, LRRN1, NAP1L1P1, SIX5, ASNS, VANGL2, ITLN2, GPR37, CTB-63M22.1, LYPD6, FCAMR, CEP55, UBA2, TBX20, COLGALT2, FLRT3, KCNN2, ALPK3,
PTGES3, CYP26A1, MSX2, PDCD2, ERICH2, RP11-59K5.1, ROR2, ZIC5, COL5A2, SMAD6, HAS2, PALM3, BAG6, SLC25A24P2, GATA4, CCNO, SHOX2, PRAG1, COL4A6, GSTM3P1, PYCR1, SLC7A2, MTSS2, SLC39A14, TRAP1,
RPS9, CBS, HEPH, RPS23P8, RP11-665C16.9, TRABD2B, NLN, SYTL5, PTBP1, EIF4A1, C1QBP, PGAM1, NACC1, LAPTM4B, MAGEA9B, RAC3, LINGO1, GDF1, MTHFD1L, GJD3, UBE2SP2, CKS1BP3, MAGEA12, RP11-752P2.2, RP11-746P2.3,
ACTG1, AMH, SLC7A5, GPC4, GARS1, SMTNL2, SHISA7, MMP15, TEAD4, OR6L2P, TPX2, NXF3, HOXC4, SGCG, PLK1, RP11-564D11.3, RUMY3, MAGEA2, CICP13, CDX2, KHSRP, KITLG, LMNB2, PFDN6, CYP4F27P,
HCN4, FBN3, GAGE2A, MAGEA6, SLC29A2, CYC1, FGFR3, RPL6, PRRC2A, AK2, SEMA3G, CDC42EP1, KCNF1, SEPTIN8, ACTC1, SIPA1L2, HSPB8, CCKBR, KIF2C, ABHD17AP6, TMUB1, ALG1L7P, TPT1P11, CHAC1, DISP3
